Organism: Mus musculus
Source: Gene Ontology annotations
Aspect: biological process
Evidence codes: IDA direct assay; IEA electronic annotation; ISO sequence orthology

Genes annotated directly (1):
- Slc43a1 (solute carrier family 43, member 1): involved in, IDA PMID:17322374; IEA; ISO

GO term: L-valine transmembrane transport
The directed movement of L-valine across a membrane.
Identifier: GO:1903785
Parent terms: is a valine transport; is a L-alpha-amino acid transmembrane transport
